Organism: Homo sapiens
Source: miEAA, NPInter mature

microRNAs (71):
hsa-miR-627-5p hsa-miR-330-3p hsa-miR-9-3p hsa-miR-3162-5p hsa-miR-374c-5p hsa-miR-487a-3p hsa-miR-502-5p hsa-miR-410-3p hsa-miR-184 hsa-miR-136-3p hsa-miR-216a-3p hsa-miR-193b-3p hsa-miR-186-3p hsa-miR-532-3p hsa-miR-24-1-5p hsa-miR-541-3p hsa-miR-499a-3p hsa-miR-340-5p hsa-miR-496 hsa-miR-320d hsa-miR-409-3p hsa-miR-320b hsa-miR-18a-3p hsa-miR-3681-3p hsa-miR-27b-3p
hsa-miR-361-3p hsa-miR-320c hsa-miR-409-5p hsa-miR-139-3p hsa-miR-150-3p hsa-miR-4265 hsa-miR-374a-3p hsa-miR-1260b hsa-miR-1255b-5p hsa-miR-5590-3p hsa-miR-376b-3p hsa-miR-181b-3p hsa-miR-154-3p hsa-miR-208b-3p hsa-miR-376a-3p hsa-miR-4322 hsa-miR-18b-5p hsa-miR-297 hsa-miR-1224-3p hsa-miR-654-3p hsa-miR-1285-3p hsa-miR-27a-3p hsa-miR-4262 hsa-miR-299-3p hsa-miR-103a-2-5p
hsa-miR-219a-5p hsa-miR-501-3p hsa-miR-381-3p hsa-miR-155-3p hsa-miR-486-3p hsa-miR-612 hsa-miR-374b-3p hsa-miR-4296 hsa-miR-1255a hsa-miR-1260a hsa-miR-142-3p hsa-miR-33a-3p hsa-miR-4429 hsa-miR-493-5p hsa-miR-208a-3p hsa-miR-128-3p hsa-miR-369-3p hsa-miR-5688 hsa-miR-300 hsa-miR-655-3p hsa-miR-4735-5p

microRNA set: RNF146
